GO term: regulation of filopodium assembly
Species: Homo sapiens
Database: Gene Ontology annotations
Description: Any process that modulates the frequency, rate or extent of the assembly of a filopodium, a thin, stiff protrusion extended by the leading edge of a motile cell such as a crawling fibroblast or amoeba, or an axonal growth cone.
Identifier: GO:0051489
Synonyms: regulation of filopodia biosynthesis; regulation of filopodia formation; regulation of filopodium formation
Parent terms: is a regulation of plasma membrane bounded cell projection assembly
Regulates: regulates filopodium assembly
Child terms with annotated genes: negative regulation of filopodium assembly (5); positive regulation of filopodium assembly (27)
Aspect: biological process
Evidence codes: IBA biological aspect of ancestor; IDA direct assay; IEA electronic annotation; IMP mutant phenotype; ISS sequence or structural similarity

Genes annotated directly (15):
- FMR1 (fragile X messenger ribonucleoprotein 1): involved in, IDA PMID:16631377; IEA
- ARF6 (ARF GTPase 6): involved in, IDA PMID:14978216
- CDC42 (cell division cycle 42): involved in, IDA PMID:14978216; IBA
- STAU2 (staufen double-stranded RNA binding protein 2): involved in, IEA
- ABITRAM (actin binding transcription modulator): involved in, ISS; IBA; IEA
- GPM6A (glycoprotein M6A): involved in, IBA
- MYO10 (myosin X): involved in, IMP PMID:16894163; IBA; IEA
- EPHB2 (EPH receptor B2): involved in, IEA
- GAP43 (growth associated protein 43): involved in, IDA PMID:14978216
- RAB5A (RAB5A, member RAS oncogene family): involved in, IDA PMID:14978216
- PPP1R16B (protein phosphatase 1 regulatory subunit 16B): involved in, ISS
- DMTN (dematin actin binding protein): involved in, IMP PMID:10565303
- TRPM2 (transient receptor potential cation channel subfamily M member 2): involved in, IMP PMID:27068538
- DAAM2 (dishevelled associated activator of morphogenesis 2): involved in, IDA PMID:33232676
- RAB17 (RAB17, member RAS oncogene family): involved in, ISS; IEA

Further genes annotated to more specific terms (29):
SRGAP2C, ARHGAP44, NLGN1, RHOQ, NRP1, MIEN1, DPYSL3, TGFB3, RALA, CCR7, MYO3B, PLPPR5, FSCN1, RIPOR2, ARAP1, TENM2, PALM, WASL, NRXN1, RAB3IP, PRKCD, TENM1, NEURL1, DOCK11, FNBP1L,
CCL21, PIK3R1, ZMYND8, MYO3A
